# central nervous system projection neuron axonogenesis

Organism: Homo sapiens
Source: Harmonizome dataset GO Biological Process Annotations
Set type: biological process
Association: gene-biological process associations from curated gene annotations
Measurement: association by literature curation

Generation of a long process of a CNS neuron, that carries efferent (outgoing) action potentials from the cell body towards target cells in a different central nervous system region. (Gene Ontology, GO_0021952)

Genes (22):
MYCBP2 NR2E1 DCLK1 GLI2 EPHB3 PRDM8 PLXNA4 SPTBN4 EPHA4 DCC NR4A2 EPHB1 NFIB SZT2 CDH11 PAFAH1B1 CHRNB2 EPHB2 TSKU FBXO45 DCX BHLHE22

Link: http://amigo.geneontology.org/amigo/term/GO:0021952
